MP:0003279 aneurysm
Mus musculus, Enrichr library MGI Mammalian Phenotype 2017

Set type: genes associated with a phenotype

Genes (9):
- Mrtfb (myocardin related transcription factor B)
- Col1a1 (collagen, type I, alpha 1)
- Klf2 (Kruppel-like transcription factor 2 (lung))
- Hspg2 (perlecan (heparan sulfate proteoglycan 2))
- Efemp2 (epidermal growth factor-containing fibulin-like extracellular matrix protein 2)
- Sgcb (sarcoglycan, beta (dystrophin-associated glycoprotein))
- Atp7a (ATPase, copper transporting, alpha polypeptide)
- Runx1 (runt related transcription factor 1)
- Parva (parvin, alpha)
